Relations of Homo sapiens SPHK2 in curated interaction databases, through Pathway Commons

SPHK2 interacts with BCL2 (BioGRID) [PMID 28682313]; C2CD4A (BioGRID) [PMID 33961781]; DCTN1 (BioGRID) [PMID 30250299]; DUXAP10 (BioGRID) [PMID 33961781]; DYNC1I1 (BioGRID) [PMID 30250299]; DYNC1I2 (BioGRID) [PMID 30250299]; DYNC1LI1 (BioGRID) [PMID 30250299]; FHL2 (IntAct) [PMID 16888242]; FYN (IntAct/HPRD) [PMID 16316995]; H3C1 (BioGRID) [PMID 19729656]; H3C10 (BioGRID) [PMID 19729656]; H3C11 (BioGRID) [PMID 19729656]; H3C12 (BioGRID) [PMID 19729656]; H3C2 (BioGRID) [PMID 19729656]; H3C3 (BioGRID) [PMID 19729656]; H3C4 (BioGRID) [PMID 19729656]; H3C6 (BioGRID) [PMID 19729656]; H3C7 (BioGRID) [PMID 19729656]; H3C8 (BioGRID) [PMID 19729656]; HECW2 (BioGRID) [PMID 24163370]; LYN (IntAct/HPRD) [PMID 16316995]; NEDD4L (BioGRID) [PMID 34305532]; NEUROG3 (BioGRID) [PMID 33961781]; OPTN (IntAct) [PMID 32814053]; RAB9A (IntAct/BioGRID) [PMID 28514442].
SPHK2 interacts with RIGI (BioGRID) [PMID 32513696]; RPL15 (BioGRID) [PMID 33961781]; TOP3B (BioGRID) [PMID 35748872].